Gene set: EW22
Species: Homo sapiens
Database: Harmonizome dataset DepMap CRISPR Gene Dependency
Description: Ewing Sarcoma cell line (Cancer Dependency Map)
Link: https://depmap.org/portal/cell_line/ACH-002116
Set type: cell line
Association: gene-cell line associations by sensitivity of cell line to gene knockdown
Measurement: relative cell proliferation

Genes (1083):
RHCE, NR0B1, KRTAP1-5, MATN2, BEX5, CLEC4E, TPST2, IGSF5, OXT, RHBDD1, CDH11, SGCG, PCDH17, AZI2, SLC24A5, ATG10, MYO18B, BCL11B, CHD5, ZNF790, ARHGEF38, APLP2, SUSD2, CRYBB1, SPATA16,
PCDHGB1, KRTAP19-1, SMYD1, GCNA, LRIF1, PRKAR2B, KDM3B, CSMD3, GPR176, APOH, SPINK8, ZNF35, RAB28, EXOC6B, RBBP9, ZNRF3, SLC10A2, ZNF436, ZNF616, ASPA, KIAA0232, ZNF586, OTUB2, TBC1D26, CRYBA4,
CDKL3, GABRA1, DZANK1, FN3K, PANX1, SNCAIP, ARL1, PTH2R, ZNF710, MGAT5B, TRAM1L1, KRT40, ADORA2A, SORCS2, DMGDH, CHMP2B, H4C8, SCYL3, PRDM13, CD1C, NEK10, PPP3R1, MCCC2, PCOLCE2, PCDHGB2,
GALNTL6, FBXO48, CTNNA2, TAF1L, RGL4, TBC1D7, GOLM1, SAR1A, RAP1A, HPS4, ANKRD34B, RP9, HTR1F, SYBU, KRTAP19-6, AMPH, PBDC1, CFAP58, TRMT11, PAGE5, VPS26B, LRIG3, ZMYND15, KRT12, CPLANE2,
SAXO5, ABCC1, AP1S2, BEND4, PHF6, PREX1, ZNF347, CETN3, C22orf31, ZNF562, SSX3, EPHA4, GPR157, ETAA1, SPINK13, KRTAP13-3, RAD18, AARD, TMEM14A, MMAA, TTC39B, SH2D1A, RPGRIP1L, FCRL4, PRRX1,
CARNMT1, FLI1, PRR23A, PRIMA1, C6orf89, ALAS2, GABRB3, CYP4F2, CD244, TRPV4, DNAJB4, SOWAHD, LENEP, IL17RA, HSPG2, GKAP1, PRR14L, RBL1, DCDC2, ZNF441, STAG1, RNF152, ADAMTS3, SPTLC3, PIM2,
LAMC1, LARP7, NEK11, TAGLN2, TRIM72, FAM168B, SEC14L1, ALCAM, SERPINA3, SLC24A3, KIAA1671, IQCJ, PJVK, LCN9, FZD10, KIF2A, PKLR, PPARA, LIPF, SNX19, SLCO1B1, CCDC90B, OAZ1, MTRES1, CDH12,
AK3, NOG, PLPPR5, KPNA4, RGS13, SPMAP2, CLEC14A, AAK1, ERI1, ATP2C1, UBR7, NT5C3A, AKAP9, ARHGEF15, KANK1, SHCBP1L, SMCHD1, NPAP1, MICAL1, FYB1, ADRA2C, C2orf78, TVP23A, DYNLRB2, RPL39L,
PRSS57, DRAXIN, YTHDC2, ACCSL, DHRS12, DERL3, ARHGEF3, STK33, PSME3IP1, ATP8B4, IGLL5, GLDC, RORA, GRIA3, LUZP4, SMIM24, TGFB3, PSPN, CNIH1, CCL13, SMAD4, TBX1, TRMT9B, DCAF12L2, NPY,
FAM120C, GNA11, GPR19, KYNU, PI4K2B, FCER2, CORT, GPSM3, ARHGEF16, APEX1, MISO1, GFAP, CSTPP1, GPR20, LGALS2, DRICH1, RAB8B, ARMCX3, IDI1, PP2D1, TRIM65, TENM1, RHBDD3, NMRK2, LGSN,
TAX1BP3, CYP2C19, PPM1K, ARMC3, IQGAP3, IQCF1, HNMT, GLIPR1, ASIC5, SOCS2, SMAD9, SNX3, FRK, RBFOX1, PREX2, ASPHD2, DAP, OARD1, GZMA, TMC6, IGF2BP1, FAABTP, GID8, CD3D, GYPA,
TXNIP, KDM1A, ZFP37, STRADB, B4GALT5, ZNF99, PIAS2, A2ML1, CFAP45, ZNF558, KRTAP19-7, PUM3, HS3ST3A1, SLFN13, ZNF32, MIP, ACTR3B, POLK, CCDC80, PAX7, DDI2, GMPR, LIFR, ZNF578, CAVIN2,
DNPEP, STPG2, COL4A3, SAFB, SLC44A4, ARHGAP26, CLTRN, SLC35A4, CFI, FOXP2, SPATA2, ARMH3, CFP, MRGPRX3, RHOXF1, CCDC27, AKNAD1, RNF208, KLRF2, MAOB, EFHC2, MOB1B, EVI5, GPR21, SIRPD,
CD86, RLIM, ARPC1A, TEX13B, ZNF654, PLCZ1, ATXN7L3B, ZNF442, JPH1, ZPLD1, SPIN4, ACSBG2, WSB2, PELI1, NT5C1B, GKN1, ADH5, ARHGAP32, MRPL30, ATP13A2, CATSPERT, VSTM5, GP1BB, NECTIN4, TDO2,
FAR2, KCNN2, AKNA, MC2R, DRGX, NLRP7, STUB1, GPX6, SENP7, PITPNC1, MITD1, ECE1, GDPD1, H3C6, SLC35H1, KLHL32, TMPPE, SLC25A33, XAGE3, RBM27, VAX1, FBXL2, RAB1A, BST1, RANBP9,
DCK, AP2B1, ASTL, SCAF11, GPBP1, LYVE1, ATMIN, REV1, CLTCL1, SI, ZNF157, DCLK3, HMSD, ARID4B, SNAP25, AMH, ADAP2, FPR2, DENND10, THAP3, CROCC, FCGR2B, PCSK4, CCT8L2, TANC2,
PPP1CC, PCDHGA1, PLEK, C1QL4, SLIT2, GAD2, MYF5, MFSD6, RAD51AP2, SET, NGEF, CERK, DQX1, PDC, ST3GAL6, PAM, MDFIC, CDH8, A1CF, MEIS1, RASAL2, GLIPR1L1, KCNV2, CCR2, HTR6,
ANGPTL2, SLC22A16, MAPK1IP1L, UBE3B, DGCR2, ICA1, LRRC19, ADHFE1, C22orf15, CYP2R1, GABRQ, CHRNA5, NBN, HPD, PRKCH, IREB2, TNNI3K, ZNF528, TTC7B, SNTA1, SSX5, TCEAL8, ITGB7, ARFIP1, CEACAM6,
BCL2L2, MYO1F, PXK, AMTN, FAM149B1, CD209, EML5, DEFB129, NCAM2, SLC25A18, TNP2, VWA2, ZNF214, PLXNA1, BHMT, ZIC5, CSRNP2, HSF5, METTL13, RFWD3, KANK2, MICB, PEX7, TRIM33, ME1,
TRIP10, SAMD9, GJB4, SMURF2, EEF2K, LYPLAL1, SPEN, RAP2A, APBB3, POPDC1, WFDC6, KRTAP17-1, KLHDC7A, KCNAB3, FAP, PAN2, PDLIM2, ATP13A1, PIGL, ABHD17C, KCNJ1, SPX, AIMP1, SCCPDH, INHBB,
CLCN3, VSTM2L, DSEL, TMEM121B, ST14, POU4F2, QNG1, MMP23B, CARD14, SANBR, MAF1, LYG2, NCR1, ATG2A, TFG, NR2C1, COL13A1, ANKFY1, CNTNAP5, MFAP2, TEX35, H1-7, PAEP, TRAPPC12, SH3BGRL2,
INHBA, DGLUCY, CCNO, ZPBP, EDN1, GUSB, ATP5IF1, MMEL1, DPEP1, TUBG2, TBC1D4, DTNBP1, ELANE, GZMK, ARID3C, HYDIN, ZFP30, CACNA1C, PCNP, SLC16A7, MUCL1, PDE6G, TMEM250, SDF2L1, THOP1,
BOLL, ZNF385A, TRAPPC13, BRME1, LRATD2, PLA2G5, ASH1L, CIBAR2, API5, PCDH7, PLEKHB2, ABHD17A, PURA, WDR93, TMEM244, ZNF180, SFR1, ITPRIP, P2RY6, NRBF2, TRAPPC2L, TRMO, TXNDC9, PRDM2, TK1,
MAN2B1, PRAME, HSBP1, MS4A1, STXBP6, RNF19B, RIOX2, SAMD13, ATAD2, CDC37L1, LRG1, NKG7, FAM163A, CLDN12, PWWP3A, LPA, KAT2A, ATAD3A, CYP2F1, CAVIN1, DNAJC10, ABRAXAS1, ALOX5, HGF, WEE2,
FICD, SMARCC1, TMEM209, NAA30, OSCP1, ADAM21, MYO1G, TNFRSF8, SPRED2, STIM2, CILP, MYBPC2, SKI, SLITRK1, NR4A3, C22orf39, HSPA12A, PARP2, IFFO2, DCTD, ANP32E, ARL9, GZMM, HENMT1, RUNX3,
DDX19A, CCER1, CNPY2, LHFPL5, CDK20, MFAP3L, RGSL1, CUEDC1, IL20RA, PIGW, MAFG, GJA1, TMC8, PRSS55, CDKL1, AVPR1A, PLP2, GHITM, TWIST1, TTR, ZNF285, KRABD1, ENTPD1, MAGEH1, RCBTB2,
MGA, MYL11, KLK2, SLC46A3, CXorf65, DLEC1, THUMPD2, WHAMM, GGH, ZNF473, HSPB3, HAGH, PHACTR2, OSGIN1, GBP6, PMS1, CYP19A1, CHST4, WFDC10B, MRC2, BEAN1, RSRC2, PHLPP2, SSX7, RNASE9,
NELL2, EYS, SGTA, ADH1B, PLPP4, ZNF846, SERINC1, DPY19L4, THAP2, TATDN1, RALA, TOP3B, KRT4, EMP3, GOLGA2, COL22A1, ZFP41, CBX1, NT5C3B, ELAVL1, MPPE1, PXMP4, MIXL1, PROKR1, PLA2G4E,
HMCN1, FURIN, CCDC47, RAD52, HAL, REC114, PVR, SELENOH, GLT8D2, SAFB2, RUNDC3A, EFNB3, HLF, LARGE2, TNFRSF12A, LRP4, KCTD3, SETMAR, SLC25A37, NSD2, FAM204A, UGT3A1, RASSF3, ORC2, CSDC2,
LIN54, UGGT2, POTED, PHYHIPL, MS4A3, PKHD1L1, FAXC, FAM117B, KRTAP4-9, ABHD17B, SMIM21, PPP4R3A, ZMYM4, AKR1B10, DHRS3, GIN1, SOX11, H3-4, PCDHB11, ZNF566, PRDX2, CYP2C8, CPEB2, CACNG6, ZSWIM3,
CFAP263, PAPOLA, RFX3, OXSR1, CD164, TMEM120B, IQCN, SLC43A2, DNAAF1, HTR3D, TTC33, LRRC4, VCF2, ADD1, WSB1, DERA, HNRNPDL, ARMCX5, AKAP6, SEC31A, HTR4, TMEFF2, SLC25A2, ZSCAN30, PLAC1,
ADAM2, NAP1L1, SMARCA1, SIX6, RAB11B, P2RX1, EIF3K, HIC2, TMEM248, ERF, PDHA2, PRRT4, TRPC6, PRDM12, EVX2, IFI44L, PLXDC2, GOT1L1, SCAPER, TMEM129, CCR8, HS1BP3, KRT23, ARMC10, LIN28B,
REST, TMEM72, ZFYVE27, ARHGAP21, SPECC1L, SVBP, CD40, FABP6, CD2AP, PHF20L1, CBLL1, TMIGD2, PDE6H, KMO, TSC2, H2AC25, ATRX, CMSS1, CALU, LCE3A, SRD5A1, KLHL27, ZNF564, ZAR1L, AHRR,
NOSIP, SAMTOR, SHMT2, MERTK, COMT, PI4KB, PARP16, TSBP1, EOGT, CLCN5, C1orf122, METTL27, RHOC, GOT2, CCR4, SRRD, C11orf91, PDZD7, P2RY2, STX11, IP6K1, ELK1, CMTM7, ZNF547, CCDC150,
ZNF484, THBS4, PANK1, PDGFD, OTUD5, HK2, ZNF623, KRTAP19-8, TMEM38B, ZDHHC15, AGGF1, RCC2, SCUBE1, LZTS2, MAP3K13, TM4SF18, ABCB1, M6PR, RABL3, PRMT6, HSD17B6, PRR22, MS4A6A, NECAB1, TLE2,
CAST, NKAPL, LDHD, ZNF470, CRCT1, CRYBB2, PTPRU, ALPK1, KBTBD2, PDCL2, PATL1, CACNA2D4, KLK5, STAU1, MCIDAS, CABCOCO1, ZNF479, VRK2, SREBF2, ERRFI1, CHCHD10, RNF144A, ZNF555, DOK6, SQOR,
CLCN4, RASA1, SEC23A, HOXD4, RSRP1, MYO7B, CIRSR, NCK2, LRIT2, IGF1R, SOX2, ZC3H3, RWDD3, MPP3, NXPH2, PNPLA4, REV3L, PACSIN3, REDIC1, PLEKHF1, C2orf80, DCAF8L1, SREK1, TDRD6, PNMA8B,
KL, RTL1, KGD4, NFE2L1, FGA, SERINC4, GPX5, BZW2, HACD2, ARHGEF26, MPHOSPH6, AKR1B15, SHISA6, BNIP3, SLC2A11, POMT2, DIP2A, ATP2C2, SZRD1, FANCI, LRRC58, DRC8, CLPP, TPH2, IRS2,
ZFPL1, SLC9A9, ADCY6, AP4S1, GAB4, ZNF628, HYAL4, MAGEB4, CDCP1, PRMT8, STK3, ZNF280B, UBE2V1, SCN1A, POU2F1, CCDC8, CCDC54, OGFOD1, DHTKD1, CGNL1, SPMIP3, SALL1, NXPE3, LIAT1, GRB14,
RCN2, H2AC11, SHLD2, CALML4, RNF223, RHOF, PCDHB1, GSTM5, MBD3, NUP35, CSTA, THRSP, MDH1, SPAG1, DUOX2, MAB21L1, LAP3, GAS1, OSTM1, ZNF280A, MSANTD4, TMPRSS11E, KIAA1549L, CAMK1D, LPCAT2,
FBXL16, MTMR4, FOLR1, FAM91A1, MAP7D1, FAM120AOS, ARHGAP31, NOX4, H3C11, HMX1, TRIM68, PRR32, NUDT16L1, HNRNPF, MYLK, EVI5L, LIPC, FKBP2, EIF1B, ST8SIA5, SLC39A11, PLXNA2, MTF1, IAPP, CITED4,
RBP3, GDF3, ATOH8, MAP1A, LNP1, YAF2, CXXC1, MTMR8, UBE2T, YPEL1, MMP19, HTR1A, ASRGL1, PRAF2, COIL, ZNF805, GNB1, CSNK1G1, NAXE, CELA2B, GYG1, LEPROT, RNF141, PRDM16, MRFAP1L1,
ANTKMT, PHYH, SAP130, DYRK4, SEMA4G, AQP10, SH3BGR, GPR119, EMB, MOCOS, FXYD6, MBTD1, BDNF, BCHE, BLZF1, UTRN, H2BC17, DPP9, BICC1, ASB18, CCDC28B, MAP7D2, BMP2K, RCSD1, UBQLNL,
DSCC1, ZYG11A, FAM107B, DNAJC7, FPGT, ZNF83, CCDC134, ANKS1B
